chromatin remodeling (GO:0006338)
Caenorhabditis elegans, WormEnrichr library GO Biological Process 2018

Set type: genes annotated to a Gene Ontology biological process

Genes (16):
gfi-1, ruvb-2, chd-3, dro-1, ruvb-1, pyp-1, F33H2.3, pbrm-1, top-1, T19H12.2, elof-1, hmg-1.1, ada-2, hmg-1.2, snfc-5, ssl-1
